abnormal development of heart primordium
Xenopus laevis, Xenbase phenotype annotations

An abnormal development of the heart primordium.

Identifier: XPO:0131991

Genes whose perturbation gives this phenotype (2):
- kmt2d.L (lysine methyltransferase 2D L homeolog): morpholino injection PMID:30980591
- kmt2d.S (lysine methyltransferase 2D S homeolog): morpholino injection PMID:30980591
